developmental and epileptic encephalopathy 33
Caenorhabditis elegans, Alliance of Genome Resources disease annotations

A developmental and epileptic encephalopathy characterized by onset in the first months of life of seizures and severe global developmental delay with impaired intellectual development and poor or absent speech that has material basis in heterozygous mutation in the EEF1A2 gene on chromosome 20q13.

Identifier: DOID:0080463
Synonyms: DEE33; early infantile epileptic encephalopathy 33; EIEE33
Parent terms: is a early infantile epileptic encephalopathy; is a autosomal dominant disease; is a developmental and epileptic encephalopathy
Evidence codes: IEA electronic annotation

Associated genes (2):
- eef-1A.1 (Elongation factor 1-alpha): implicated via orthology, IEA based on EEF1A2 (Hsa), TEF1 (Sce), TEF2 (Sce)
- eef-1A.2 (Elongation factor 1-alpha): implicated via orthology, IEA based on EEF1A2 (Hsa), TEF1 (Sce), TEF2 (Sce)
